Vascular Ehlers-Danlos-polymicrogyria syndrome
Homo sapiens, Orphanet rare diseases and associated genes

A rare type of Ehlers-Danlos syndrome characterized by connective tissue defects (joint laxity of finger joints and knees, small joint hypermotility and tissue fragility), vascular complications (atrioventricular defect, symptomatic cerebral aneurysm, vascular dissection) and frontoparietally-accentuated polymicrogyria of the cobblestone variant. Specific brain anomalies (including cerebrocortical dysplasia, cerebellar microcysts and white matter anomalies) are present in all patients. Most of the affected individuals have developmental delay, and may develop epilepsy. Additional clinical features include spontaneous intracranial hypotension, idiopathic intracranial hypertension, headache, chronic pain syndrome, peripheral neuropathy, plexopathy, translucent skin and clubfoot. Dysmorphic features such as eye anomalies (strabismus, bilateral hyperopia, esotropia, proptosis), pinched nose, thin upper lip, crowded teeth and retrognathia are also reported.

Identifier: ORPHA:636941
Parent terms: is a Ehlers-Danlos syndrome

Associated genes (1):
- COL3A1 (collagen type III alpha 1 chain): disease-causing germline mutation(s), PMID:28742248
